Organism: Homo sapiens
Source: Harmonizome dataset Klijn et al., Nat. Biotechnol., 2015 Cell Line Gene Expression Profiles
Set type: cell line
Association: gene-cell line associations by differential expression of gene across cell lines
Measurement: gene expression by RNA-seq

High expression (1642):
ADAM11 CDH23 MYO15A TCERG1 RBM27 RBM20 TIPE1 C14orf93 ZNF385A SLC8A2 CCDC74A CIB2 TJAP1 SLC25A27 CFAP57 ABCA5 PRELID2 ACTR5 GNRHR TTLL9 POTEKP MNS1 LOC100653137 FAM184B KCNMB3
CEP152 LRRC37B TMEM266 SLC25A46 GPR156 PLIN4 PLIN5 ANKRD24 YAE1 WDR36 RXYLT1 MYO6 INSRR LRRC73 RASD2 LDB3 CEP162 RNF20 TMPRSS6 CFAP61 RAB11FIP3 IRAK1BP1 PTBP1 MIR4745 CYB5R4
RNF32-DT DLK2 GNL1 RAVER2 SUZ12P1 ZNF337 IQCJ-SCHIP1 SCHIP1 PRXL2A PDZD7 MSH4 NEDD1 TTC7B TBR1 CCHCR1 CFAP206 SMIM8 RANBP17 POU6F1 KCTD17 PRP4K SEMA6B IDE MAPDA DEK
THBS3 CFAP44 PHKA1 CASP8AP2 LARS1 RTN4RL2 DOT1L SCAPER TTC23L BUB1B MARCHF1 PPFIA4 NUSAP1 KCNIP2-AS1 PHTF2 MCUR1 MYO7A FANCI RNASEH2A LOC100270804 FAM241A LYRM4 SPTBN4 CORO2A LOC171391
ENKD1 BLTP3A APBA1 PAGR1 ILKAP TP53BP1 GRPEL2 DXO LSM11 NUDT3 FGGY GPANK1 PANK2 TYRO3 PDPR KIFC1 PAXIP1-DT B3GAT2 KLHL8 HES6 BPHL ERCC3 CLUL1 FANCE PJVK
CCER2 ZNF436-AS1 STARD4-AS1 PKIB GPLD1 PIGS PTENP1 FSIP1 MDH1B XRCC4 CPLANE2 MYO19 SAXO6 RAB15 AMPD3 GUSBP2 MREG IQCH-AS1 MIMS2 LOC100506922 ZSCAN12 ZBTB20 EID1 NONO EFHC1
PIDD1 LOC645405 INCA1 DCAKD CCDC14 E2F1 PSMG4 KCNIP2 LINC00652 PHOSPHO2 SYBU NUP153 DAAM1 TMCC2 LRRC37A6P CRACD WWP2 ICA1L MCM2 LOC100630918 STAB2 RC3H2 SNHG21 RAB3A PIK3CA
SNORD18C MDC1 GRID2IP NEBL TOB1-AS1 NIM1K EIF4A2 LOC143666 PPM1E ACE SMAP1 FUZ STARD4 HSPA1B VASH2 HSPA1L TTC28 PAPSS1 ACYP1 SLC25A22 HPCA RPL4 BRD2 DNM1P35 SPICE1
C6orf136 SSPOP CACNB3 DCAF16 CLHC1 MAPKBP1 ATRX MAP1S WHR1 USP42 GTPBP1 ARF2P PIN1 MXI1 HAGHL AGBL2 LINC02210 KHDC1 CEP85L HSPA1A TMEM62 PRR3 LTBP4 GABPB1-IT1 LOC389831
IQCH CEP126 CFAP96 KYAT1 KDM4B FAM8A1 SMC2 JUND CAMK2N2 ATP2A1 WSB1 SAXO2 NHLH1 RAB26 LUC7L3 PGF FOXO6 SNORD26 YPEL2 NME9 RRAGD DOCK6 WDR90 SNORD29 WASF1
AGAP3 GPSM2 HYCC1 CARHSP1 PVT1 HOMER2 MAPK14 GRIN3A RCCD1 PRC1 CTDSPL2 DANCR KAZALD1 IFT122 FNDC5 RDM1 C15orf61 MZT2A ZDHHC23 SHOX2 ARHGEF25 MAP6D1 TMEM145 ILF3 C9orf163
ANK2 NAPB APC TMEM74B SNORD4B STXBP5L WRNIP1 TMEM205 ATP8A1 TEF KPTN CBR4 ZSCAN16-AS1 LINC00526 GID4 CCDC78 LOC100507520 IFT80 C6orf163 RIBC1 NREP LOC100508782 FLJ38717 FAM161B QSOX2
PPP1R10 C21orf58 RHBDL3 CCNJ FAM162A COQ8A PRC1-AS1 LOC100289092 ZXDC GABPB1-AS1 TCF19 ZNF833P DOC2A KIAA1958 CACNA2D2 FER1L5 EFCAB12 TTBK2 TMEM183A PIAS4 SNORD14E KIF21A EYS SMA4 NCAPG2
NAB1 PASK MRI1 PHF3 GAMT TMEM97 FRMD3 CIRBP PDXP MESP1 ODAD4 TTC28-AS1 TTC14 ATP6V1G2 CCDC150 CDC5L TIMM13 STARD9 LOC256880 IPO13 SNORD36A TMEM167A HSDL2-AS1 TAF9B H1-10
LOC646903 LRRC20 COQ6 C10orf95-AS1 PNISR HIPK3 FAM184A LOC100289230 CFAP43 TMC2 SKOR1 DYNLT2 ANKRD36B LAS1L GALK1 DHPS PRRT2 LOC150776 SGMS1 TMCC1-DT MIR639 SCN8A KSR1 H1-10-AS1 ANTKMT
NEB DTWD1 CHRM4 GDF9 TYMSOS SH3GLB2 GCFC2 ZNF785 PDCD4-AS1 FEM1B DISC1 ATPAF2 ABCF1 ICE2 CCSER2 SCOC MAP2K5 TESK2 MYO1H SRRM3 PARP16 TMOD2 CCP110 RPL36A ABCB7
SUGP2 DNAH7 GUSBP15 C19orf44 USP49 SNORD36B VARS2 LRRC45 AFG3L1P SMPDL3A DVL3 LOC440028 CSNK1E INTU SENP6 WDR54 DMXL2 ALMS1 NT5DC3 NECAB3 LETMD1 TMX4 INSIG1 TAF4B MIR210HG
CEP131 AP3M2 ECSIT PDE4C COX11 GOLGA8B PGK1 DGKZ LOC100294145 CCDC171 MKS1 SNHG10 FAM171B DLG2 EHMT2 ZNF446 ZNF76 RNF8 RFC4 KMT2E-AS1 R3HDM2 ARL6 U2SURP SNORD50A ANKZF1
AK9 DIDO1 VTA1 GRIP1 MIR4453HG YPEL1 CENPC FCHO1 EARS2 IFT70A ZNF33B HNRNPDL WDR19 PTPN3 MAK SNORD32A PER2 CYLD USP46 CRYBG3 GOLGA8A WDR35 CEP85 CHAF1A FAM47E
STPG3-AS1 PKD1P1 HNRNPA1 SIX1 CDH24 MTCH1 ZNF639 SLC16A1-AS1 SNORD14D ZNF292 PSMF1 ZNF451 SMARCAD1 LRTM3 CA9 ANKRD13B H2AC15 TMEM184A SCML2 LOC100506379 MGC16275 USP37 CDCA7L PAXIP1 CEP83-DT
SLC18A2 PROCA1 BLMH YPEL3 C10orf95 WDR76 HCG18 TRUB1 TUBB SNHG4 ADGRB2 VPS13A PSIP1 ANP32A TCF12 NEURL1B SRSF2 ELAVL1 BRSK2 NSRP1 ZRANB2 MADD MBTD1 ZNF414 MSL1
PRSS53 ELF2 TOLLIP-DT DNAAF3 TOPBP1 CYB5R1 SMIM45 AKAP6 PARP6 ILF3-DT MPHOSPH9 FADS1 FRS3 ACTR3B PSD JMY IGBP1 STPG3 MBD4 PIM1 NRM ZNF483 INKA2 SUN1 MAU2
MAPT HLA-E SNORD28 TTYH2 MCIDAS BRWD3 PNMA2 PRR5 CFAP119 CDYL ZNF184 KCNH4 DHRS13 LOC100506804 UQCRQ RUNDC3A DPY19L2P2 MIR4453 HMGN3 VKORC1 UNC13A ZBTB18 LOC644656 SNORD27 CYTH3
HNRNPA3 HDGFL2 TNPO2 FBXL8 ZNF280D ATXN7L1 CPSF6 SPATA33 SNRPA TLCD3B SPEN-AS1 LRRC74BNL DCAF7 PAX6 CFAP36 TSNAX-DISC1 GRAMD4 E2F3 BCKDHB LOC100653061 LOC100287808 TMED7-TICAM2 CDKAL1 MAST1 LOC100505771
PCED1A FAN1 SYNGAP1 ENO2 ANP32A-IT1 FLJ22184 ZKSCAN8 SNORD14C PPIP5K1 LOC283922 AMIGO1 FANCC TRIM39 MIR3934 CPEB3 AMACR SLC25A29 FBXL15 ZNRD2-DT MIAT GALK2 LINC01144 LOC100129917 NELFE GAREM2
PER1 PPP1R3E B3GNT1 SNORD36C SIRT5 GTPBP3 TECR SNORA81 ADGRV1 VPS37D ZNF594 LCORL LOC93622 C1QTNF3-AMACR TCF4 MAP2K7 NBEA GATD1 SAFB STOX1 ZMYM3 CRHR1 PHOSPHO2-KLHL23 HSF4 MFF
POLR1HASP CACHD1 MAD2L1 LIPA C17orf75 PHIP RASL10B PSD3 PSMC3IP MOAP1 ZNF431 ALDOC ARRB2 NFKBIL1 PDZD4 CCDC191 CARMIL3 RBMX TXNDC16 SH3PXD2A SNHG3 MED12L AHI1 KLHDC3 EIF4A3
CNIH2 LOC100507437 DVL2 SNORD24 HSD11B1L VWA5B2 STX1A CC2D2B MYCL SNHG19 IFT70B KLHL23 SNORA4 CACNA1A RPS4X CELF1 PLA2G6 LSM4 MED24 JARID2 SLC9A5 SNX30 LINC01311 MAT2A MYLK2
MAN2C1 HERC2P9 UBXN7 MIR9-3HG APH1B ENAH TSHZ1 RAB8B METTL25 BCLAF1 TMEM121B TMEM18 PIF1 SCML1 MEF2A NFIA ARMC8 MYEF2 KLHL11 LINC01126 ACVR2B-AS1 LOC100506538 CFAP210 ZNF462 CUL9
HSPA12A GFI1 C1QTNF3 DUT HMGB2 PCAT6 IREB2 MIR3153 FBXL16 METRN LOC389765 NDRG4 RASL11B KIAA0319 TET2 ASH1L-AS1 PTCH2 PGM2L1 LOC100507217 MIR1248 DRC3 ANKRD37 LRBA CDK5RAP2 MLLT6
SNHG20 KCTD3 SEPT5-GP1BB ZNF154 GUSBP1 COPS2 NAIP SEC16B CASC3 ZNF8 BTAF1 ZMYND10 SS18L1 SRP54-AS1 CSNK2B SNORD37 PRDX2 SPAG9 RAD51-AS1 ZNF558 PHTF1 FGF11 BNIP3 COQ3 DTNBP1
ANKRD36 ULK3 EZH1 CDK5RAP3 DDX46 RPL36 TMED7 SAPCD1 PKP4 TRPT1 RGS12 USP13 MPND MTCL3 CDC25B RBFOX2 MCM3 LOC283693 KCNQ1 INSR MAP7D2 PPP4R4 NSD3 DCUN1D4 PMS1
SEPTIN5 SLC25A36 DPH6 LNP1 ZNF266 DAXX PDRG1 ZNF518A UBE3A TOP2A TMEM259 SARS2 RBM15 RNF157-AS1 TRMT2B TAB1 DEAF1 ZNF189 CROCCP2 SYNE2 UNK DNAI7 SMC3 FXR1 RALGAPA2
SF3A2 MSH5-SAPCD1 ADCK2 THOC6 RNF224 FARS2 RNF157 SNORD54 MAGEF1 SCAMP5 SUZ12 ARHGAP33 RFX7 CCNE2 KMT5C EMILIN3 CCNB2 KPNA5 DZANK1 RMND5A TMEM63B SNORA63 LRRC49 GPRIN1 UBR3
EIF2A KCNQ4 MED25 CTAGE7P SOX12 SEMA6C EID2B TSPYL4 BAHCC1 ZNF121 RPA2 RFX3 SFI1 DERL3 SPAG5 THOP1 PLEKHJ1 KANSL1 LYSMD2 PIN4 SNORD25 CALML4 TUBGCP4 CCDC136 HSF2
CAMK2A CENPI TECPR1 PPP2R5B ING3 LOC100128416 LOC100507460 SNORD104 EPB41L4A-AS1 GCAT RIOK1 SAMD15 TMEM161A FANCL HERC2P2 COX7A2 SLC25A35 CEP95 EFR3B PPP1R27 PCBP1-AS1 TMEM107 SERGEF IQCC CHAF1B
EEF2 CDT1 MTFP1 POFUT4 FBXL22 MRPL45P2 QTRT1 DDX11-AS1 PPP2R5D MSH5 PLCG1 PBX4 AKAP5 TBPL1 DDX50 GPR176 LOC100130950 LOC100134368 CEP192 DNPH1 H2BC15 B9D1 SNORD38B SNORD65 EFCAB7
HCN3 PHKA2 SRSF4 MBOAT2 ALDH5A1 MYC NFYC-AS1 POLA1 MAML3 GTF2F1 MIR1279 ZNF282 CCDC148 LINC00115 HSD17B7 ACTMAP DET1 MYADML2 FOXD2-AS1 ARHGEF39 CLCN5 SPATA25 GGNBP2 SMC4 SLC34A3
SNORD58C PIAS1 RNF38 TRMT11 THAP7-AS1 SUGP1 GTF3C5 SEPTIN8 TBX1 LOC100506127 SNORD139 ONECUT2 MIR1204 SHF RANGRF ANO9 DTX3 TMEM164 SIN3A LOC400927 APLN CPLX1 AP3D1 HDAC8 KLHL26
CHRD MAP1A MAPK12 CASZ1 DNAJC24 KAT2A STRBP KAT7 ZNHIT3 SEC24C PSMG3 LINC03124 LOC100507316 TRMU FAXC LMNTD2 CHN1 PET117 TNIK PCNA-AS1 RORA SEPTIN3 LOC692247 HDAC5 ZNF343
SNORD57 SCIMP SNORD21 UFSP2 GNAO1 GOLGA2P5 STX2 GAD1 JADE1 EVL SNHG1 NCAPD3 TEX9 ZBED8 AGL TSNAXIP1 GLCE RPL31 MIR641 SGTA ATAT1 RPLP0 FCHSD2 CISD2 SMARCA2
RPS6KL1 MPST ARR3 CLASP1 SCLY ENTPD5 E2F2 LINC01089 CNBP SMARCE1 LOC646719 TNRC6C FLRT1 BEX3 B4GALNT3 MMS22L C20orf204 YTHDC1 ASIC3 SNORD58B SNORD119 RABL2A ZNF557 RPAP1 SYNGR1
LTK TTLL5 SNHG32 SNORD30 KANK3 ZEB1-AS1 ZDBF2 SSX2IP KIAA1328 POMT2 SYP CIRBP-AS1 DNAJC6 CREBZF SNORD94 C20orf144 SPMIP4 ALKBH5 RAB6B AP1AR LOC399900 TYMS BRD8 SPTB BMF
RCOR2 PCNT BARD1 MAPK8IP2 PM20D2 DYDC2 BNIP3L DYRK2 UCK1 LOC731605 EFL1 REC8 EZH2 GRK4 EXOSC9 AK2 CACNA1H CLN6 SSBP4 RNF5 ASB16-AS1 MTURN PADI2 KDM6B LRTOMT
LOC642852 EOLA2-DT SCAND2P ENO4 FMR1 DDN DLGAP3 RPS28 SLC41A3 ASB3 NCOA6 CHERP GREP1 TLCD4 ARL13A REEP1 SNORD6 PCNA CASKIN1 DNAJC1 FBXL4 SPPL2B LINC01431 RALGDS WWOX
LARP7 C1QL1 ANKS1B UBR1 SAMTOR KIAA1586 MIR2277 KNL1 CCNO OSBPL6 SRSF1 GMNN ATP6V1G2-DDX39B EXOSC5 ZDHHC21 CALM3 RPL38 RLIM DENND4A HSD11B2 AKAP8L SLC25A6 YEATS2 GPR75-ASB3 RSPH9
ARMCX3 SLIT1 INO80 ZNF324 DNAJC27 SLC37A4 SYNM MSL2 SLBP FAM168A HOXA-AS3 GNRH2 RMP64 STMN1 SPATA6L CATSPERE LEMD2 ITGB3BP LOC100289361 TRIQK PAIP2B CENPE GNAZ SEC31B GNMT
MFAP4 RPL36A-HNRNPH2 PRPF39 MARCHF3 DYNC2H1 MAPK15 PLCH2 POLL CENPM H3-3B PNN LOC646999 CC2D1A LOC100507547 DDX39B ZNF774 SNORA57 KIZ TMEM253 IMMP1L ZRANB2-AS1 CPT1B COQ10A SNORD2 LOC730098
SUPT16H SNORD73A RPL3 CCDC183-AS1 SAC3D1 CLCC1 E2F7 OGA PTK7 C2orf92 RHPN1 PCYOX1L CAVIN4 SNORD98 IFT140 USP1 TLCD4-RWDD3 NEK8 SATB1 KRABD3 TRIM45 ATF7IP BRD3 DUSP28 GPATCH8
PAN2 POLG2 RPL23A CDH26 CHRNA10 CAMK2B ARB2A SNORD100 CHRNA3 IGFBP2 SPC24 UPF3B PSRC1 HMGN3-AS1 DMTF1 TDP2 NR2C2AP FNDC8 CCDC30 ZNF674-AS1 ENOSF1 MEX3B RBFOX3 STK36 MLLT3
LINC00938 PLCB4 MEX3A RPS21 DRP2 FLJ44635 PXMP4 DDX11 STRADA VPS13A-AS1 ODAD3 ELAPOR2 SLC29A1 LOC441242 HDAC2 MAFG-AS1 TMTC2 PIP4K2B MRE11 MTRF1L TRIM39-RPP21 RPS27L SRPK1 NUP62 INPP5J
SNORD83A PCBP4 MACROH2A2 BOD1L1 IQCB1 MEGF11 LY6G5B MKRN1 ASTN2 TMEM80 ACAP3 FAM219B PKD1 IDUA MATR3 PPM1D HIRIP3 TADA2A SLC12A6 ELP1 CDKN1B TMEFF1 KIRREL2 MAGI2 DDX39A
LOC100507656 CBX3 WHAMMP1 TBC1D3 HDAC9 SNORD31 KATNAL1 GTSE1-DT TUBA1A NF1 AKT2 ANKRD36C SKA2 CS TMEM170B CCNB1IP1 TGFB3 DHX40 CCDC183 ZNF775 CRTC1 SNRNP48 PPAT IL11RA TMEM151B
INHBE IFT81 UBE2T CARMIL2 RTBDN ALMS1P1 DNAJB13 RGS10 PRELID3A LINC01521 LOC440434 NOTUM CPM CATSPER2 IPO5P1 MLF1 SNORD35A PLD6 VPS8 ZNF77 TFAP4 FZR1 CDK20 EGFL8 ITGA2B
ARHGEF7 PTOV1 PIK3C3 SNORD80 ZNF346 RPL37A SNHG5 TRIM37 NOTCH4 RNF126 TBC1D24 CBFA2T2 KHDRBS1 PCMTD2 DYNC2LI1 CEP295 CNBD2 ASF1B TIAM2 RPS3A SLIT2 ST3GAL5 FAM227A MIR600HG ZBTB45
SMIM5 PDE6B NAE1 MAN2A2 ZNF514 FAM174B POLE MED12 CCNDBP1 TASP1 ATP6V0E2 SLC25A19 TOGARAM1 B4GALNT4 ENY2 SAP30 SRRM2-AS1 HADH FLJ42351 LOC100294341 MYLK3 NT5C SNORD33 CETN3 NPIPA5
CHD5 PNRC1 SLC68A1 SNORD46 MIR3917 TICAM2 RING1 RPS10-NUDT3 RNF32 HNRNPH2 CSNK1G2 POLG RSPH4A ARL17A ZNF653 BRSK1 DRC10 UNC79 ZFAS1 SCARNA15 CLK3 ARMC2 RTF1 SNHG7 DLL3
CKB ABCA17P ACBD5 CFL2 LOC100287042 WDR5B LOC202181 ERICH6 LOC100130856 GALNT18 FZD3 MDGA1 SBF2-AS1 ADAT2 CDNF ASIC1 RNF208 C12orf57 SKIC3 P2RY11 MCUB SNORA51 FAM81A TP73 LRP8
FZD1 CLGN LINC01003 LOC100507599 LINC00339 GIGYF1 SNORD42A SNRPA1 PHF1 ANKRD10-IT1 SH3BGRL3 PIP4P1 ZNF467 KIAA0753 PDE6D MRM1 RIPK1 KCNQ1OT1 BSN C1orf220 KIF2A PRKCA ARL10 RANBP3 HMGN2
DNMT1 LEAP2 NDUFA7 FSD1L MIR4749 ZBTB12 ZNF580 KAT14 SLC36A4 SRPK3 PIH1D1 MIB1 NAT14 SMYD2 ARGLU1 RFXAP GTF2IRD1 ABCB6 EIF3J-DT AGPAT1 BBS4 MIR4737 ZNF700 RBM39 RAPGEF5
CCDC39 CEP97 TUBG1 TET1 NINL PPT2-EGFL8 MGC15705 TBCD KIF18A SEPTIN7P2 ZNF782 CFD COCH SNORD18B FAM227B LONRF1 RPL18A MNT C9orf72 CLK1 SGSM2 LRRC37A4P CACNA1I SYT2 YIPF6
ATP13A1 EFTUD2 LOC100128979 PRRC2A TRIT1 DNAH11 UTP18 CTSF PPM1L LINC01560 KMT2C KDM1B NRN1L LYRM9 NTHL1 SCARNA27 LOC100506486 TBC1D15 SRCIN1 SNORD12B BRPF3 BAG6 SPC25 SNORD34 RPL32P3
RBM12B-AS1 TFCP2 HNRNPA2B1 RMI2 CPNE5 POGLUT2 DIPK1B PATZ1 SNHG8 FAM117B POLI MEIS2 TANC2 ACLY FTO POLRMT ZSCAN26 TCF3 KLF9 MIR570HG DBP LOC100128361 DCAF6 HCG27 CHRNB1
HNRNPD HLA-L NPDC1 DNAH17 SLC24A5 CSGALNACT1 RPL26 EIF3L ANKS3 FAM161A TPCN1 ATF5 KAT8 RLF ZKSCAN2 ZNF397 MMS19 SNORD83B ZNF512B CRNKL1 RASGRP1 TCFL5 UBR7 KIF27 SIRT6
SPOCK2 NRSN2 AKAP1 CENPK PLCXD1 NHSL1 CSNK1G1 KIF4A LOC100506071 NCAPH2 BRD3OS BCOR IZUMO4 MTSS2 NXPH4 ATG16L2 ZKSCAN8P1 SP2 PWWP2B RPL19 ARMCX3-AS1 UBA52 RIF1 OIP5-AS1 MYBPC2
TTK FADS2 CLTCL1 MTHFD1 CABP7 RPS6KA5 ZBTB14 NEURL1 NLE1 ASXL1 FOXD2 CHKB-CPT1B VWCE G3BP2 PLK4 DTD1 ZNF318

Set: CPC-N
disease: carcinoma, small cell (Cell Line Ontology, CLO_0002602)
